Organism: Homo sapiens
Source: DSigDB
Evidence: PubChem bioassay activity

Targets (9):
- HTT (huntingtin): Potency 11.2202 uM
- CYP2C19 (cytochrome P450 family 2 subfamily C member 19)
- PTGER2 (prostaglandin E receptor 2)
- HPGD (15-hydroxyprostaglandin dehydrogenase): Potency 14.1254 uM; Potency 15.8489 uM
- ALDH1A1 (aldehyde dehydrogenase 1 family member A1): Potency 31.6228 uM
- ESR1 (estrogen receptor 1): Ratio Potency (uM) 9.25554 uM; Potency 23.7101 uM; Potency 27.1084 uM; Potency 34.3762 uM
- NR1I2 (nuclear receptor subfamily 1 group I member 2): Potency 44.6684 uM
- CYP1A2 (cytochrome P450 family 1 subfamily A member 2)
- AHR (aryl hydrocarbon receptor): AhR Potency (uM) 30.14 uM; AhR Potency (uM) 64.7528 uM

Compound: oxybenzone
